Organism: Homo sapiens
Source: Gene Ontology annotations
Aspect: biological process
Evidence codes: IBA biological aspect of ancestor; IDA direct assay; IEA electronic annotation; IMP mutant phenotype; ISS sequence or structural similarity

Genes annotated directly (13):
- C1QTNF12 (C1q and TNF related 12): involved in, IBA
- ERFE (erythroferrone): involved in, IBA
- GKAP1 (G kinase anchoring protein 1): involved in, ISS; IEA
- IGF2 (insulin like growth factor 2): involved in, IDA PMID:11500939; IBA
- INS (insulin): involved in, IDA PMID:7688386
- IRS1 (insulin receptor substrate 1): involved in, IDA (positively regulates positive regulation of D-glucose import across plasma membrane) PMID:7493946; ISS
- PRKCZ (protein kinase C zeta): involved in, ISS
- PTPN11 (protein tyrosine phosphatase non-receptor type 11): involved in, IDA (positively regulates positive regulation of D-glucose import across plasma membrane) PMID:7493946
- SIRT1 (sirtuin 1): involved in, IDA PMID:21241768
- SNX5 (sorting nexin 5): involved in, IMP PMID:25825816
- SORBS1 (sorbin and SH3 domain containing 1): involved in, ISS
- SORL1 (sortilin related receptor 1): involved in, IDA PMID:27322061; IEA
- ZBTB7B (zinc finger and BTB domain containing 7B): involved in, ISS; IEA

Genes annotated directly: involved in, IEA (5):
- PAK1 (p21 (RAC1) activated kinase 1)
- ADIPOR1 (adiponectin receptor 1)
- OSBPL8 (oxysterol binding protein like 8)
- NR1H4 (nuclear receptor subfamily 1 group H member 4)
- LEP (leptin)

Complexes and other annotated entities (1):
- Amyloid-beta protein 42 oligomeric complex: involved in, IDA (occurs in neuron; has input IGF1R; occurs in plasma membrane) PMID:22635104

Further genes annotated to more specific terms (2):
CTSD, PTPN1

GO term: positive regulation of insulin receptor signaling pathway
Any process that increases the frequency, rate or extent of insulin receptor signaling.
Identifier: GO:0046628
Synonyms: positive regulation of insulin receptor signalling pathway; up regulation of insulin receptor signaling pathway; up-regulation of insulin receptor signaling pathway; upregulation of insulin receptor signaling pathway
Parent terms: is a positive regulation of signal transduction; is a regulation of insulin receptor signaling pathway; is a positive regulation of cellular response to insulin stimulus
Regulates: positively regulates insulin receptor signaling pathway
Child terms with annotated genes: insulin receptor recycling (3)
